Organism: Mus musculus (genes given as human orthologs)
Source: Harmonizome dataset Allen Brain Atlas Adult Mouse Brain Tissue Gene Expression Profiles
Set type: tissue
Association: gene-tissue associations by differential expression of gene across tissues
Measurement: gene expression by in situ hybridization

High expression (755):
PRR15, PKLR, ASXL1, PCK1, NUP153, HEATR5B, SPOP, TSNAXIP1, COG7, DBI, VEGFC, RFTN2, SLC31A1, LTBP3, HINFP, RAD23A, RAD21, ELOVL7, F5, LRFN4, WDR36, PIDD1, CNTFR, DNAJA4, VEGFD,
NUP37, WDR59, CDKN2AIP, CFAP263, CYP4A11, TPT1, TXN, DDX17, SNORC, OR1M1, LRRC1, SKA2, CEP295, PABIR1, DUSP13B, C14orf39, S100A1, KAZALD1, FNDC8, LRRC10B, TMEM256, PNPLA3, RCBTB1, CD2AP, ITGB2,
ANKS1A, VPS9D1, DGLUCY, TMEM186, ARMC7, CNOT11, PCF11, MYOM2, SIAE, CCR7, CWF19L2, CDK8, LRRC8A, ACYP2, SLC10A1, APOE, BRS3, AGTR2, TDRP, ATF1, TAF7L, GPR39, SORBS3, C9orf78, SPARC,
MFRP, STK24, ZFTRAF1, F9, POU4F2, CORO2A, HELQ, CAMKMT, HSD17B12, ZBTB26, CCDC171, NEK4, PDIA4, YIF1A, BPHL, PALS1, GARIN1B, ZNF585A, FHAD1, SLC6A17, CD37, DMC1, TULP1, DELE1, MOB1B,
F2RL3, RFC2, CRB2, KIRREL1, N4BP3, STK36, WAC, C9orf50, TREML2, TRIM17, RASSF9, AQP1, BLNK, COMMD7, NXPH4, ADGRA3, ZFP36L1, RRP1B, PDHX, PTPRC, NDUFS3, ESRRB, CROT, TMEM72, COL8A2,
NCAPD2, ALDH2, CUL5, ADAM2, B9D1, ASTN2, CCDC14, VEGFA, PHACTR3, ESAM, CLIC3, H1-2, GM2A, MRPL17, CCL20, SYPL1, UFM1, TCHP, NOL8, TRPC7, PDCD10, FADS1, ASTE1, PRELP, TMEM98,
HIGD1B, HMGXB4, COX6B2, ADGRF3, SH2B1, CFD, EFS, ZBBX, PREB, TMEM26, SAXO6, ACKR4, GCKR, TTR, STEAP4, BNC2, ELOVL5, GPR119, C1QTNF5, MOK, YIPF6, UBTD1, NOP10, KCNK6, PHPT1,
STK11, POLR1E, JMJD6, TPP1, ACER2, PKD2, CNOT2, SEMA3B, LTBP4, MS4A1, TRIM14, RAI2, ANXA9, INKA1, GLP2R, ARHGEF19, TBC1D9, ZBTB21, BOD1L1, C6orf47, FBXW8, ATN1, BNIP5, TNFSF12, H1-0,
LRIG2, DOK1, SLC4A2, PCOLCE2, KCNJ10, LIAT1, MPP7, ZFAND1, ZKSCAN8, RPGRIP1, F13A1, ATP1A4, ARRB1, FOXF1, SEC14L3, LAPTM4A, CARD9, RBAK, SDR9C7, EGFL6, LRP2BP, ACACB, C8B, SLC4A5, DOCK9,
MAP7D1, INMT, TSEN15, CCT8L2, ECHDC1, TAF1C, HADHB, TPRA1, TGFBRAP1, TMEM94, LOC100652824, LRRC59, SPRR3, GP1BA, RYR1, C5AR1, PROX2, EIF2AK4, ABCC10, NDUFA1, TIFA, COX10, MMP20, MAD2L1BP, ANGEL2,
ING3, SPG11, TMEM151B, SLC24A5, OGDHL, RILP, ATP6V1G3, TMEM91, TNMD, CDH3, LPO, NOM1, ANKRD53, CTNNAL1, CPED1, DCST1, TIMM8A, SLC2A1, ARFIP1, ITIH5, CADM3, NAALADL2, ESRRG, CFAP65, OLFML1,
NMNAT2, TBC1D1, CLEC14A, TXLNA, GPX4, KERA, CA7, TRIM45, POLR3GL, VAX2, TPCN1, FAM78A, ZNF12, RDH5, CCR1, ETNK2, IGF2R, TAS2R39, DNM3, SMAD7, NKAPL, HYLS1, C1orf116, HEMK1, GPX7,
S100A8, EAF1, HHEX, COQ10A, PPP1R14B, LRIF1, TSPAN33, PLCH2, PRPS2, HCFC1R1, LRRC18, RPP14, PRMT9, TMEM127, RHPN2, ATOX1, LPAR4, RBM47, ECM2, SASH1, PTCD3, MIGA1, MPP3, KL, ZCCHC4,
TEAD1, MRPS18A, ADCK2, FAM111A, CKM, MYO7A, TDRD9, ECH1, RARRES2, CSAD, PCDHB11, GFER, MRPL3, RIBC1, SLC39A12, PLEKHG6, ANKRD22, NABP1, BANF1, C18orf54, TCAP, SDF2, LAMTOR3, GJA1, C3orf62,
PTTG1, GAS2, HIBCH, ADAMTS4, CYSRT1, CEP192, CCPG1, C5orf47, RAC2, CYTH1, RAB21, HFE, PROSER1, TAX1BP1, KIF9, NDUFAF4, GGACT, MYO10, TRIM37, ARMH1, TM4SF1, SLC25A13, AP5S1, PABPC1L, CCNI,
SUGT1, ACAT1, PCDHGB5, GNG5, CEP295NL, PBX1, S1PR2, NDUFB3, NLRP10, TTC23, ST3GAL2, NID2, RBM8A, CUL2, CCDC177, PLEKHM2, NFE2, FLVCR1, PYCR1, DIDO1, PLA2G7, BHLHA9, NDUFB6, DGKK, DNAAF19,
ACADSB, TRIM71, ODF2, CRACR2A, FAM91A1, UBE2V2, MAX, BSG, PGM3, CNPY1, TRAF3IP3, GAS6, RANBP10, SAXO2, AMOTL2, BCL2L15, DENR, DNAJC19, PHLDB1, FCMR, CLMP, SYNE2, GRIN2C, BOLA3, GOLIM4,
NAALAD2, CHCHD10, ADGRA2, HADHA, KCNC1, LYPD4, NREP, DUSP5, PRKAA1, INO80C, DQX1, ZNF175, CCT3, APPL2, CUL3, SOS1, BZW2, ANXA5, KLHL38, CEP57L1, CAD, DPF3, ST8SIA1, PRXL2C, ALS2CL,
CISD3, FBLN5, KRT73, XPO4, GRID2, AP5Z1, LRRC20, DNAH7, WDR35, ANKAR, DVL2, LRRC58, BBS9, PRR32, MSANTD4, SLC25A20, PLTP, BAX, ZFP62, MGAT3, CHN2, MICAL3, ZDHHC3, CABP7, CFL1,
ZBTB44, SETD7, OTOG, PTGDR2, TSPAN31, LYPLA1, STK35, HNRNPA2B1, DPY19L4, IRAK4, ITGB3BP, SPIRE2, C1orf21, FGF18, NUMB, RHOBTB1, PPP2R1B, THSD7A, CYB5R1, GBF1, SSTR5, ARL6IP1, TAS2R40, LAMTOR4, SGMS2,
TMC7, CDH19, PTGFR, GGH, IDE, CHERP, SELENOI, ZNF354C, MALSU1, TMEM255B, RPUSD4, SNRK, TMEM184C, WBP4, SLC36A1, SYNE1, MYBPC1, B3GNT4, PIEZO1, NOP14, PON3, COX4I2, SAT1, CHD7, PRKAG1,
ASXL2, CFAP91, EOGT, ACAA2, RFT1, PADI3, PAN2, STEAP1, TP53INP2, CEP76, CD164, GNB5, DYNLRB2, CERK, CORO2B, MUCL3, SFXN5, CHP2, MTUS2, PTGIR, MGMT, SLC19A1, TOMM40L, SLC25A30, USP35,
TTLL5, RNF112, TCAIM, CCDC85A, TK1, ACOT2, PSCA, PBXIP1, NR0B2, GNA14, DNAJC15, CTSC, CD81, GIT2, GP2, CALN1, SVEP1, USP36, SLC7A8, PLA2G4E, MMP24, RBP1, ASIC1, MRS2, PEAR1,
SERPINA9, RRN3, TMBIM1, ABLIM1, ZNF558, MARVELD3, MARK1, EFEMP2, EMX2, SALL2, SLC12A2, CBLN1, BBS10, ZNF691, LAMA3, FAP, PELP1, CXXC5, VIPAS39, NEUROD1, EXOC2, NEDD1, NAAA, ATP2B3, TSLIG3B,
ABCG1, PCDHGB7, JPT2, SHBG, CST9L, ACE, TLR7, HEXIM1, RNF133, CTNNA1, DTX1, AIFM1, GSTO1, TEN1, SERPINF1, DAD1, ACOX2, CFAP126, ERBB3, SOCS4, MAPKAPK2, PMM2, RHOQ, CHST2, ASAH2,
PABPC1, WNT11, CLEC12B, LOC101928991, MAPK14, CPM, PITPNM1, R3HCC1L, PGPEP1, IFT20, CCDC121, GEMIN7, GBGT1, CHGB, PLIN4, KIF5B, ZIC2, SLC22A8, GRXCR1, CD300A, TMIE, TRAF2, TAS2R31, GSTM5, NIT1,
HIRA, ROR2, CFAP57, RASSF4, KCNE2, ENPEP, AQP4, H4C16, ACADVL, ODAD3, H2AJ, ZNF8, ANAPC11, GOLGA1, COQ6, LDAF1, EPN3, MROH7, PVALB, SUN3, BCAN, NDUFB7, RRAGB, CMTM7, ADAP2,
CDH15, APOL2, SPAG8, NKAIN1, LCP1, EMC7, OARD1, LCORL, ZBTB4, PRXL2A, TSPAN3, PCOLCE, AMBN, AGPS, RHOT1, TIGAR, SIL1, TNFRSF13B, ITPRIPL2, SOS2, SLC29A4, MYO1A, DHX29, SPATC1L, NDUFA3,
TMEM205, GID8, HCCS, CNDP2, LONP1, MSANTD1, TMEM230, BAHCC1, UNC13D, UGGT1, DHX38, MEDAG, PHACTR2, CNN3, CDCA5, SNX14, HBP1, MRTFB, OTUD6B, CAB39L, EIF3J, PSTK, CLDN2, TTC39B, FBXW10,
PCGF1, SLC25A31, OTC, TOP1MT, VGLL3, ITGB1BP2, ZIC1, GLUD1, KCNG4, CCDC146, FAM180A, ANKRD34B, LRRC14, MRPL34, CDC42BPG, SYTL1, PHF3, IL2RA, GLTPD2, RNF19A, SLC60A2, CCDC13, KLF3, CBLB, DEGS1,
CACHD1, C15orf61, RUVBL1, NFAT5, HNRNPH2

Low expression (716):
PDE4B, SFRP4, FZD2, GFRA3, BORCS5, TLR9, FOXA1, HYAL1, KCNA5, AARSD1, RXFP3, PMS1, BDNF, RNF183, CISH, TRIM27, CNGA4, EBI3, FXYD7, SSPN, IGSF1, NPY, GRM7, BPIFB4, RNASE9,
KEL, KCNQ5, RNASE2, RNF151, MYOCD, SAG, FOSL1, CRABP2, CD300LD, THNSL2, TRHDE, TNFSF13, ADAM17, ALDOB, DSC2, NPHP1, EPCAM, CHAC1, DMWD, FANCL, SUSD2, SOX6, OCIAD2, CWH43, CLCC1,
SLPI, KAT8, PRKAR2B, CD163, POLD1, GNG2, UBQLN2, TGFB1I1, SPIDR, DAPK2, ITGA11, LCTL, DOC2A, SP4, CDO1, CDH13, CBLN2, YY1, AHCTF1, STX1A, PDYN, HTR1A, PCDHA5, EPN2, IGF1,
OTULINL, LIX1, GPR4, SIGLEC10, CD180, P2RY12, ACTN2, OBP2B, NFKB2, ZDHHC2, CENPM, IGSF6, KRT17, CNGB3, LINGO2, ANO2, UBE2K, IL36R, GALNT14, SLC26A5, MYO3B, VKORC1, ASB15, PPP6C, CNTNAP3,
PRKG2, ABCB11, BCL11A, SPACA3, HMBS, CDH4, NCK2, NHERF4, LSM12, BRINP3, HTATIP2, PTX3, CHRNA5, CARTPT, ETFBKMT, TMEM79, OR6N1, CD19, THUMPD1, DDX39B, GADL1, PCDHA9, IL1RAPL1, LRRC19, IKZF4,
XIRP2, EPB41L4B, GTF2A2, LZTS3, TSLP, SYNPR, TRIM39, SMCO1, PCSK1, PRRC2B, PGAP1, UTS2B, SOX12, SENP7, ZFP36, SRSF3, ADCYAP1, TMEM229A, TENT2, ABCB7, SRD5A1, PLEKHA3, FCGR2B, MICU2, LGALS12,
CDK20, SLC44A3, RPL3L, FABP4, TGFB1, PTP4A3, CCT6B, VWA5A, SMAD5, HPDL, CDC25C, CCDC15, ZNF384, NYX, AP2A2, PAXX, NPY1R, MSLN, EEF1B2, ARPC3, ARHGAP4, SELP, CMSS1, SLC5A7, CACNA1E,
TMPRSS7, SGIP1, KCNIP1, SEMA3D, CSN2, GJB3, FLRT3, SMARCA4, TOP2A, MED1, SDF4, PIGY, LRATD1, GJB4, PCDHA3, PTPN1, CCNE2, NTF3, PCDHA10, LRRC10, LOX, MTMR6, SCN3B, HAUS2, WFDC5,
ART1, IHO1, LCT, BET1, RASGRP2, MACO1, AFM, HERC1, BRCA2, GALR2, RXRG, APOA1, BCL3, N4BP1, UTP4, CXCL2, CD3D, GOLGA7, ZNF250, FAM76A, CCDC83, OPRM1, PRKAG2, ENC1, CPB2,
MED7, ADAM19, TXNDC17, RPS27L, NCOA5, GCH1, KLK5, CDC14A, COMMD10, COL25A1, AQP8, PODNL1, CYB561D2, C2CD4A, HPCAL4, CDRT4, CSF3R, GABPA, SCN2A, VPS11, CNTN5, SLC30A1, MOSPD3, PCDHA11, ALDH3B1,
CASD1, TRPV1, TRPC4, MAGOHB, PLIN2, MBL2, FLRT1, DSG4, RHAG, DCAF7, UTP18, NDC1, PCDHA1, AVPR1A, OR51F2, RBM12B, CHFR, MID1, IGDCC3, UNC13A, CSN3, CD83, CDCA4, VSIG10L, GRP,
SPRED3, DONSON, TMEFF2, ASNSD1, BCL11B, KCNK2, GABRA4, UGT2B17, SRSF11, OR51I2, JCAD, CLNK, FCRL5, CCAR1, SNU13, PDE8B, BPIFB6, ARL6, CHMP2A, ARPC1A, SEMA3C, CRYL1, HPX, CD1D, MIOX,
IL22RA1, HELT, ZFR2, WDR4, ART5, GNB1L, DUSP7, SLC35A1, LOC81691, ZMYM3, PLEKHM3, FHL5, CCNC, SREBF2, VN1R4, PTRH2, NTSR1, NGB, PPP1R14C, DDB2, LRTM1, TM7SF3, CERS5, FBXL7, YIPF5,
C19orf53, TTC14, VIP, NT5E, CPA4, PLEKHM1, SATB1, SSR2, GNG4, KCNJ2, DLX6, SEMA4F, CNIH3, ILKAP, DCX, SPCS2, DCC, ABI2, FUBP3, TLR2, PSD, TMEM74, NUP58, FBLN2, ANKRD1,
GPER1, GDPD3, PCDHGA11, CHRM4, GNAI2, CCN3, EPHA3, PNRC1, SEC61B, LDB1, MRPL50, KAT7, LRRC40, GPD2, IRF8, ZNF281, SNAI3, P2RX1, CTXN2, CRYZ, PDLIM7, AFF4, LIMS2, OR2T8, CNN2,
OBI1, PTGS1, FBXO25, SEMA4D, BRWD1, UBE2E3, HEPHL1, CACNA1B, PPP1R9A, SNRPB2, EIF2B2, GMPR, XRCC3, EME1, ADH5, CWC15, FAT3, CMBL, SUPT6H, TLL2, FREM2, NLRC4, DICER1, NAA16, NSD3,
RASAL1, TMEM40, ARF6, PRKACB, PCDHA12, LYPD6, ATOH8, MICOS10, NME3, WRNIP1, REG1A, CEP170, BPI, KDM5A, RNF111, LMAN1L, SMYD3, RBBP9, PELI1, FRAT1, SLC25A35, PEX12, LY6H, LHFPL2, FAM53A,
SLC13A5, ZP2, AURKA, DMTF1, NAA15, NXPH2, ZBTB16, VPS4A, ANKRD17, TUT1, PYGM, TBC1D19, FAH, D2HGDH, FGA, PFN4, PCDHB5, SLC33A2, AWAT2, LRRC42, TACR1, GPR19, CHAC2, TMLHE, SINHCAF,
ARHGAP28, MED11, ACP7, DNASE1L2, KPNB1, ATF7, CPNE8, SPMAP2, LRFN3, SMURF2, CCK, ZAP70, HNRNPAB, CCNL1, CHD1L, SYT5, WNT8A, TFAP2C, LMOD3, LAT2, SLC39A6, MFSD1, KIFC2, PLAUR, MAP4K5,
TWF2, RTF1, ERC2, CYTH2, ICA1L, LRIT2, MSL3, SLC12A7, ABCC12, NPC1L1, CLEC4G, GP1BB, ALKBH3, ELP5, BRK1, RAB3B, NFRKB, GFPT2, CHMP1B, FANCC, MBD3L1, PCDHA4, AGO2, ARHGDIA, CCL5,
GPRASP3, TAC3, THAP2, TMTC4, BRD1, SNCAIP, AMT, ORMDL1, USP19, R3HDM4, RFC4, CDK15, RAB17, GRB2, TMEM138, GPS1, ENTPD1, ERP44, AGXT2, CHST6, PCDH19, BAK1, GSTM3, VSIR, PPFIA3,
PTPRH, CASP2, ARF3, CYB5A, AADAT, PCCA, COPZ2, TMCO1, ESR1, AGBL2, RPL30, DOK2, VAMP5, PUM1, OLFM2, MAP1S, FOSL2, CHSY1, BPIFB3, ZDHHC17, FAM3C, LPL, CRYBB1, SH3YL1, TMEM131L,
MAP3K11, CHMP6, PDE1A, ATP8A1, NOXA1, RBP3, ZNF773, SORCS3, JPT1, SAMSN1, RTL5, AVIL, PDE3B, CETN3, EDN2, SH3PXD2B, TIPE3, GTF3C2, WDR72, MFSD2A, PLEKHN1, HTR2A, NR1H4, TAB2, IL1R2,
NR5A1, SLC24A3, GGCX, B3GALNT1, MEMO1, TMEM45B, ZBTB7A, CHEK1, TBC1D14, VDR, CMTR1, RSBN1L, RHEBL1, COL6A2, FERMT2, PRSS50, MTTP, STYXL2, NBAS, ZNRF1, SLC16A10, MYOT, NT5DC1, SKAP2, GTF3A,
BAIAP3, ZMYND15, DDX55, CPNE4, PLB1, C18ORF21, GRN, HCFC2, HSPA13, SH3RF3, POLR2C, MECP2, MDFI, LRCOL1, SIM2, ZNF512B, ANKRD27, DDR2, POLR1G, DPP10, DTYMK, SERPINB13, LSM10, USP11, UTP15,
COPZ1, CA3, MTIF2, PPP1CA, TRO, ADCY6, CEACAM20, BSPRY, PPEF1, IFT74, UBE2Q2, MID2, LRRC7, FAM171B, RNF180, ZNF628, SPRN, EMP2, LRRC25, NECTIN3, ARVCF, CRNKL1, NKAPD1, ELFN1, PYY,
CALCR, EIF4ENIF1, FLOT2, SERPINA1, MYH13, BBS7, SLTM, RBM4, MVD, GALNS, L1CAM, MATK, PXMP4, KEAP1, EXOSC2, AATF, ANKRD34C, PRPH2, CAV2, CD5L, GSTO2, GGT1, TRERF1, DKK3, CNTLN,
KCNT2, IGFBP3, GPR101, MSR1, RASGEF1A, RNF144A, ADAMTS9, TIMP2, KIAA0753, ASB7, ZCCHC18, NAA25, RTL1, KIF15, RRAS2, CD79B, ANKRD39, XRN1, USP30, MCFD2, KCTD21, PCDH18, MBOAT7, RPAP3, CDH10,
GALNT2, PPP1R1A, OR13C8, C1S, SPATA16, EFTUD2, ANAPC7, LRRTM4, USP37, NUP205, C19orf44, EBF1, CBX5, DMTN, EFCC1, IRGC

Set: parvicellular part of Lat
